Cell type: Glia cell, Undefined
Species: Mus musculus
Database: CellMarker 2.0
Papers: Regulatory Variant rs2535629 in ITIH3 Intron Confers Schizophrenia Risk By Regulating CTCF Binding and SFMBT1 Expression. Advanced science (Weinheim, Baden-Wurttemberg, Germany) 2022 (PMID 34978167)
Tissue: Undefined
Condition: normal

Marker genes (1):
- Gfap (glial fibrillary acidic protein): experiment (PMID 34978167)
